negative regulation of ER to Golgi vesicle-mediated transport
Drosophila melanogaster, Gene Ontology annotations

Any process that stops, prevents or reduces the frequency, rate or extent of ER to Golgi vesicle-mediated transport.

Identifier: GO:7770035
Parent terms: is a negative regulation of intracellular transport; is a regulation of ER to Golgi vesicle-mediated transport
Regulates: negatively regulates endoplasmic reticulum to Golgi vesicle-mediated transport
Aspect: biological process
Evidence codes: IMP mutant phenotype

Genes annotated directly (1):
- Arl1 (ADP ribosylation factor-like 1): involved in, IMP (occurs in endoplasmic reticulum membrane) PMID:21693198
